Organism: Homo sapiens
Source: miEAA, miRBase Seed family mature

microRNAs (12):
hsa-miR-302d-3p, hsa-miR-520d-3p, hsa-miR-520c-3p, hsa-miR-302c-3p, hsa-miR-302a-3p, hsa-miR-372-3p, hsa-miR-520e-3p, hsa-miR-302e, hsa-miR-373-3p, hsa-miR-520a-3p, hsa-miR-302b-3p, hsa-miR-520b-3p

microRNA set: AAGUGCU
